# Oliguria

Organism: Homo sapiens
Source: Comparative Toxicogenomics Database

Marker or mechanism genes (3):
- AVPR2 (arginine vasopressin receptor 2): PMID 7977526
- HBG2 (hemoglobin subunit gamma 2): PMID 851170
- POMC (proopiomelanocortin): PMID 6254450

Therapeutic target genes (1):
- UOX (urate oxidase (pseudogene)): PMID 16313266

Identifier: MESH:D009846
